Organism: Homo sapiens
Source: Enrichr library Rare Diseases AutoRIF ARCHS4 Predictions
Set type: genes associated with a disease
Resource: https://amp.pharm.mssm.edu/geneshot/

Genes (200):
ABCD1 NFAM1 HCK ITGAX AMPD3 ITM2B GBP2 ELF4 SMAP2 NUCB1 TRAPPC14 HCLS1 LILRB2 ADGRE2 LILRA6 CSF1R MYO1F SLC15A3 IL10RA ELL ANXA11 FGR CSF2RB ARHGAP30 NCF1
STXBP2 TMEM127 PFKFB3 STK40 GAK IFNGR2 NOD2 LILRB4 TGFB1 LAPTM5 LRG1 HK3 CTSZ C3AR1 C1QC PIK3R5 ADGRE5 TYROBP FMNL1 CYP4F3 EHBP1L1 OGFR ICAM1 TYK2 OGFRL1
SPI1 CD14 GMIP CYTH4 CYP27A1 LRRC25 CYBB MAP3K11 RNF149 PARP10 DHX58 ADORA2A ARAP1 SUN2 GK CYBA CYTH1 C2 RNF19B IRF1 ZC3H12A LRP10 TNFRSF1B CCR1 OSCAR
CLEC4E ALOX5 NCF1B CTDSP1 VSIR TNFRSF14 ARHGAP45 NADK CHST15 KCNQ1 CTSS CASP5 UNC93B1 AQP9 SLC43A2 PLEKHO2 PTAFR PSAP GPSM3 MVP LYN HELZ2 ZDHHC18 TNFRSF10C PIK3AP1
NCF2 CD4 FPR1 TLR8 IL13RA1 PARP12 MGAT1 RHOG ADAM8 SECTM1 SBNO2 RPS6KA1 GRK2 GNAI2 BCL6 TRIM25 HLA-A THEMIS2 GLT1D1 ARRB2 HLA-B IL17RA TOM1 LILRB1 SIGLEC5
TLR2 MYO9B BCL3 PLCB2 LCP2 CXCL16 SIGLEC1 EHD1 SIGLEC9 SIRPA LGALS9 WAS ARHGEF11 TICAM1 PLEKHM2 FCGRT RELB NPL SERPINA1 APOBR PLAUR TMBIM1 GRAMD1A SLC7A7 MX2
MAPKAPK2 PRKCD IFI30 LILRB3 SQOR NCF1C TNFAIP2 NCF4 PILRA TLR4 PPP1R18 TNIP1 GRN TNFRSF1A SH3BP1 PPM1M LITAF C5AR1 EMILIN2 CEBPB SRC ABTB1 NFKB2 GRINA HLA-E
FPR2 MYD88 CCR5 ACSL1 VASP TBXAS1 IL6R AP5B1 TAP1 CHMP4B MPEG1 ARHGAP27 RIN3 RXRA GPR84 EFHD2 TYMP STAT6 STX11 CD68 NINJ1 AOAH MAN2B1 TCIRG1 GAA

Gene list: Neurosyphilis
